microRNA set: cellular response to growth hormone stimulus
Species: Homo sapiens
Database: miEAA, miRPathDB GO Biological process mature

microRNAs (6):
- hsa-miR-1181
- hsa-miR-135a-5p
- hsa-miR-205-5p
- hsa-miR-221-3p
- hsa-miR-223-3p
- hsa-miR-29b-1-5p
